Compounds and their targets, Probes & Drugs
Organism: Homo sapiens

ETHOPABATE: TDP1 (biochemical pActivity 4.8)
PERSEITOL HEPTAACETATE: TDP1 (biochemical pActivity 4.8)
ABU: TDP1 (biochemical pActivity 4.8)
PD128147: TDP1 (biochemical pActivity 4.85); NPSR1 (biochemical pActivity 4.7)
PHENOTHRIN: TDP1 (biochemical pActivity 4.9)
OCTINOXATE: TDP1 (biochemical pActivity 4.9)
LMP744: TDP1 (biochemical pActivity 4.92); TDP2 (biochemical pActivity 6.0); MYC (biochemical pActivity 7.96)
WAY-271051: TDP1 (biochemical pActivity 4.96)
TRIFLUMURON: TDP1 (biochemical pActivity 5.1)
TDP1 Inhibitor-1: TDP1 (biochemical pActivity 5.12)
BAPTA-AM: TDP1 (biochemical pActivity 5.2); FFP (biochemical pActivity 4.05)
O-1918: TDP1 (biochemical pActivity 5.3); KMT2A (biochemical pActivity 5.95); MEN1 (biochemical pActivity 5.95)
PD226310: TDP1 (biochemical pActivity 5.35); FTL (biochemical pActivity 4.65)
PD231566: TDP1 (biochemical pActivity 5.35); GLA (biochemical pActivity 4.95)
PD231338: TDP1 (biochemical pActivity 5.45)
PD227701: TDP1 (biochemical pActivity 5.45); THRB (biochemical pActivity 6.05)
THIODIGLYCOL: TDP1 (biochemical pActivity 5.55)
ALANINE: TDP1 (biochemical pActivity 5.6); ABAT (inhibitor); GPRC6A (agonist)
N-Succinyl-L-proline: TDP1 (biochemical pActivity 5.65)
PD228212: TDP1 (biochemical pActivity 5.7); RORC (biochemical pActivity 4.7)
PD231901: TDP1 (biochemical pActivity 5.75)
PD233991: TDP1 (biochemical pActivity 5.75); TGR (biochemical pActivity 4.95); POLB (biochemical pActivity 5.1)
PD229898: TDP1 (biochemical pActivity 6.1)
CD00509: TDP1 (biochemical pActivity 6.15)
PD233581: TDP1 (biochemical pActivity 6.55)
MR 16728 hydrochloride: TDP1 (biochemical pActivity 6.75)
TDP1 Inhibitor-2: TDP1 (biochemical pActivity 7.0)
PD233889: TDP1 (biochemical pActivity 7.0); AMPC (biochemical pActivity 6.2)
PD242671: TDP2 (biochemical pActivity 5.16; cellular pActivity 5.46)
NSC637729: TDP2 (biochemical pActivity 5.39); NSD2 (biochemical pActivity 5.43)
ZW-1226: TDP2 (biochemical pActivity 6.7)
PD128119: TDP2 (biochemical pActivity 7.39)
YAP-TEAD Inhibitor 1 (Peptide 17): TEAD1 (biochemical pActivity 7.6; cellular pActivity 7.82); YAP1 (biochemical pActivity 7.6; cellular pActivity 7.82)
MYF-03-176: TEAD1 (biochemical pActivity 7.96)
HC278: TEAD1 (degrader); TEAD3 (degrader)
ODM-212: TEAD1 (inhibitor; biochemical pActivity 7.3)
VT103: TEAD1 (inhibitor; biochemical pActivity 8.99); YAP1 (biochemical pActivity 8.99)
K-975: TEAD1 (inhibitor; covalent)
MGH-CP1: TEAD2 (biochemical pActivity 6.15); TEAD4 (biochemical pActivity 6.17)
TEAD-IN-1: TEAD2 (biochemical pActivity 6.64)
